GO term: immune response
Species: Homo sapiens
Database: Gene Ontology annotations
Description: Any immune system process that functions in the calibrated response of an organism to a potential internal or invasive threat.
Identifier: GO:0006955
Parent terms: is a immune system process; is a response to stimulus
Child terms with annotated genes: adaptive immune response (310); organ or tissue specific immune response (47); cell activation involved in immune response (181); immune response in gut-associated lymphoid tissue (7); immune response to tumor cell (7); inflammatory response to antigenic stimulus (25); leukocyte migration involved in immune response (2); humoral immune response (264); type 2 immune response (13); innate immune response (580); immunological memory process (4)
Aspect: biological process
Further genes annotated only to more specific terms: 847
Evidence codes: IBA biological aspect of ancestor; IC inferred by curator; IDA direct assay; IEA electronic annotation; IEP expression pattern; IMP mutant phenotype; ISS sequence or structural similarity; NAS non-traceable author statement; TAS traceable author statement

Genes annotated directly (289):
- IGLV2-11: involved in, NAS PMID:102365; NAS PMID:113407; NAS PMID:118915; NAS PMID:6787031; 3 more
- TRAV8-4: involved in, NAS PMID:3873654
- IGHV1-69: involved in, NAS PMID:5489771; NAS PMID:7028111
- PTGDR2 (prostaglandin D2 receptor 2): involved in, TAS PMID:9973380
- PIK3CG: involved in, NAS PMID:31480354
- GTPBP1: involved in, TAS PMID:9070279
- IGHV3-33: involved in, NAS PMID:420800; NAS PMID:6884994
- IL12RB1: involved in, NAS PMID:19088061
- CCR1: involved in, IDA PMID:10734056; IEA; IBA
- CCL24: involved in, TAS PMID:10713092; IEA
- TRBV7-9: involved in, NAS PMID:2426193
- IGKV1-17: involved in, NAS PMID:4215718; NAS PMID:6410398; IBA
- HLA-DRA: involved in, NAS PMID:6304715; NAS PMID:6812963; IEA
- PIK3R1: involved in, NAS PMID:27616589
- PIK3R6: involved in, NAS PMID:31480354
- CTLA4: involved in, TAS PMID:3220103; IEA
- IL7R: involved in, TAS PMID:9843216
- IGHV3-23: involved in, NAS PMID:409716; NAS PMID:4139708; NAS PMID:4522793; NAS PMID:6450418
- BMP6: involved in, IMP PMID:16886151
- CCL23: involved in, TAS PMID:9104803; IEA
- KIR2DS2: involved in, NAS PMID:8627176
- CCR2 (C-C motif chemokine receptor 2): involved in, TAS PMID:10751368; IEA; IBA
- ZAP70: involved in, IDA PMID:1423621
- FCGR1BP: involved in, NAS PMID:1430234
- IL10RB (interleukin 10 receptor subunit beta): involved in, TAS PMID:9463407
- CCR4 (C-C motif chemokine receptor 4): involved in, TAS PMID:7642634; IEA; IBA
- IGLV1-47: involved in, NAS PMID:5532227; NAS PMID:6407018; IBA
- LILRB2: involved in, TAS PMID:9079806
- SMAD6 (SMAD family member 6): involved in, IMP PMID:16886151
- IKBKG: involved in, TAS PMID:9751060
- LAT: involved in, IDA PMID:15100278; IBA
- IL32: involved in, TAS PMID:1729377; IEA
- IGHV1-2: involved in, NAS PMID:2841108; NAS PMID:6815656
- CD86: involved in, TAS PMID:7694363; IBA
- HLA-DQA2 (major histocompatibility complex, class II, DQ alpha 2): involved in, NAS PMID:3036828; IEA
- IL18RAP: involved in, TAS PMID:9792649
- TNFRSF14 (TNF receptor superfamily member 14): involved in, TAS PMID:9162022
- CCR5: involved in, TAS PMID:8639485; IEA; IBA
- PRKRA: involved in, TAS PMID:9687506
- IL18R1: involved in, TAS PMID:9325300; IEA
- TRBC1: involved in, NAS PMID:6336315
- IGHV4-59 (immunoglobulin heavy variable 4-59): involved in, NAS PMID:407927
- DPP8: involved in, TAS PMID:11012666
- KIR2DS1: involved in, NAS PMID:8627176
- IGKV3-11: involved in, NAS PMID:6440122; IBA
- IRF8: involved in, TAS PMID:8861914; IEA
- IGKV1-39: involved in, NAS PMID:4097974; NAS PMID:5124396; NAS PMID:5447531; NAS PMID:6091049; 2 more
- HLA-H: involved in, NAS PMID:6461010; IEA; IBA
- GZMA: involved in, TAS PMID:12524539
- OPRD1: involved in, TAS PMID:9548483
- NECTIN1 (nectin cell adhesion molecule 1): involved in, NAS PMID:10932188
- RGS1: involved in, TAS PMID:8241276
- GBP6: involved in, ISS (occurs in macrophage)
- CD1A: involved in, NAS PMID:2447586; IBA
- HLA-C (major histocompatibility complex, class I, C): involved in, NAS PMID:1384166; NAS PMID:2708822; NAS PMID:2787363; NAS PMID:2843461; 2 more
- C5AR1: involved in, TAS PMID:9590258
- SEMA7A (semaphorin 7A (JohnMiltonHagen blood group)): involved in, TAS PMID:9721204
- MADCAM1: involved in, TAS PMID:8502297
- CCL22 (C-C motif chemokine ligand 22): involved in, TAS PMID:10861057; IEA
- TLR10: involved in, NAS PMID:11267672; IEA
- IGLV7-43: involved in, NAS PMID:6091030; IBA
- TNFRSF4: involved in, TAS PMID:7510240
- CD8A: involved in, NAS PMID:11131152
- NRROS: involved in, ISS; IBA; IEA
- DEFB1 (defensin beta 1): involved in, TAS PMID:10521347
- TRBV12-3: involved in, NAS PMID:6336315
- TLR6: involved in, TAS PMID:10426995; IEA
- SIRAL1: involved in, IMP PMID:40705877
- EXOSC9: involved in, NAS PMID:11879549
- LY75: involved in, TAS PMID:9553150
- RFX1: involved in, TAS PMID:1505960
- PIK3R5: involved in, NAS PMID:31480354
- TLR4 (toll like receptor 4): involved in, TAS PMID:10426995; IEA
- CEBPB: involved in, TAS PMID:2112087
- CST3: involved in, TAS PMID:18256700
- IGKV2D-40: involved in, NAS PMID:5586923; IBA
- IGHA1: involved in, NAS PMID:107164
- IKBKE: involved in, NAS PMID:10421793; IEA
- HLA-DQB2: involved in, NAS PMID:2564844; IEA
- TRGV3: involved in, NAS PMID:3458221
- ICAM3: involved in, IDA PMID:1448173; IDA PMID:8325327; IDA PMID:8459213
- TRAV27: involved in, IEP PMID:12682246
- IGLV3-25: involved in, NAS PMID:418804; IBA
- IL1R2: involved in, TAS PMID:8898719
- IL2: involved in, TAS PMID:2342538; IEA
- LCP2: involved in, TAS PMID:7706237
- CCR6: involved in, TAS PMID:9223454; IEA; IBA
- PKHD1L1: involved in, NAS PMID:12620974
- CD274 (CD274 molecule): involved in, IDA PMID:10581077; IBA
- IL33R: involved in, NAS PMID:10527832
- CHST4: involved in, TAS PMID:10330415
- CTSG: involved in, TAS PMID:2569462
- MARCHF1: involved in, IDA PMID:18305173; IDA PMID:18389477; IBA
- IGKV5-2: involved in, NAS PMID:3925437; IBA
- IL12A: involved in, NAS PMID:19088061; TAS PMID:9789052; IEA
- ACKR4: involved in, TAS PMID:10706668; IBA
- NCR3 (natural cytotoxicity triggering receptor 3): involved in, NAS PMID:10941844
- IFITM2: involved in, TAS PMID:1906403
- PTGER4: involved in, IEP PMID:8862514
- IGSF6: involved in, TAS PMID:9809579
- DEFB4A: involved in, TAS PMID:10521347
- FYB1: involved in, TAS PMID:9207119
- IGHV1-46: involved in, NAS PMID:3084950; NAS PMID:6298778; NAS PMID:7737190
- TRGC2: involved in, NAS PMID:3458221
- KIR3DS1: involved in, NAS PMID:8662091
- MAP3K14: involved in, ISS; IEA
- IGKV1D-33: involved in, NAS PMID:4435756; NAS PMID:4563064; NAS PMID:4709625; NAS PMID:4893682; 5 more
- HLA-DQA1: involved in, NAS PMID:3584986; NAS PMID:6415485; IEA
- IGHA2: involved in, NAS PMID:2241915
- FCAR: involved in, TAS PMID:10835685
- CRHR1: involved in, TAS PMID:7692441
- IGLL1: involved in, NAS PMID:2501791
- IL36B: involved in, NAS PMID:10744718; IEA; IBA
- IFITM3: involved in, TAS PMID:1906403
- HLA-DPA1: involved in, NAS PMID:2461352; IEA
- KIR2DL3: involved in, TAS PMID:7749980
- IL16: involved in, TAS PMID:9144227
- IGLV1-40: involved in, NAS PMID:4814727; IBA
- WAS: involved in, IMP PMID:8069912; IEA
- C1QC: involved in, NAS PMID:9777412
- CST7: involved in, TAS PMID:18256700; TAS PMID:9632704; IEA
- KIR2DS5: involved in, NAS PMID:8662091
- IL37: involved in, NAS PMID:10625660; NAS PMID:10744718; IEA; IBA
- IL27RA: involved in, TAS PMID:9600072
- SEMA3C (semaphorin 3C): involved in, TAS PMID:9168980
- KIR2DL1: involved in, TAS PMID:7749980
- SECTM1: involved in, TAS PMID:9480746; IEA
- IGHV3-7: involved in, NAS PMID:4522793; NAS PMID:4803843; NAS PMID:7737190
- IL36A: involved in, NAS PMID:10625660; IEA; IBA
- LAX1: involved in, IDA PMID:12359715; IEA; IBA
- IFI6: involved in, TAS PMID:3017706
- CCR8: involved in, TAS PMID:9670926; IEA; IBA
- IGHV3-13: involved in, NAS PMID:65324
- IGLV2-8: involved in, NAS PMID:4415202; NAS PMID:5532228; IBA
- C8A: involved in, TAS PMID:6771072; IEA
- IL17B: involved in, TAS PMID:10639155
- IGHV3-9: involved in, NAS PMID:114209
- KAAG1: involved in, NAS PMID:10601354
- CTSS: involved in, TAS PMID:8157683
- AIM2: involved in, TAS PMID:9242382
- IGLV1-51: involved in, NAS PMID:3929803; NAS PMID:4177823; NAS PMID:6095199; NAS PMID:6404900; 1 more
- PIK3R3: involved in, NAS PMID:27616589
- IL1RAP: involved in, TAS PMID:9065432
- TRIM22: involved in, TAS PMID:7797467
- HLA-A: involved in, NAS PMID:1431115; IMP PMID:22321387; NAS PMID:2437024; NAS PMID:2478623; 5 more
- CERT1: involved in, NAS PMID:11007769
- IGHD: involved in, NAS PMID:6787589
- IGKV1D-12: involved in, NAS PMID:6778806; IBA
- IGLV3-19: involved in, NAS PMID:4909564; IBA
- SPN: involved in, TAS PMID:2023632
- CFP: involved in, TAS PMID:8530058
- SEMA4D: involved in, TAS PMID:8876214
- TNFAIP1: involved in, IEP PMID:1370465
- IGHV4-39: involved in, NAS PMID:6806818
- IGHV3-11: involved in, NAS PMID:809331
- PXDN: involved in, NAS PMID:11103812
- FCGR3B: involved in, TAS PMID:2139735
- IL15: involved in, TAS PMID:8178155; IEA
- XBP1: involved in, TAS PMID:22013210
- HLA-DQB1: involved in, NAS PMID:2998758; IEA
- PDCD1LG2: involved in, NAS PMID:11283156; IBA
- IGF1R: involved in, IMP PMID:16886151
- OPRK1: involved in, IDA PMID:8755601
- NFIL3: involved in, TAS PMID:7565758; IEA
- HLA-B: involved in, IMP PMID:22321387; NAS PMID:2715640; NAS PMID:518865; NAS PMID:8420828; 3 more
- AIRE: involved in, TAS PMID:9398840; IEA
- TRAV29DV5 (T cell receptor alpha variable 29/delta variable 5): involved in, NAS PMID:2426193
- PIK3CD: involved in, NAS PMID:27616589
- GBP2: involved in, TAS PMID:1715024
- IGLV3-21: involved in, NAS PMID:10510403; NAS PMID:4452363; NAS PMID:6780787; IBA
- CD8B: involved in, NAS PMID:11131152
- ETS1: involved in, TAS PMID:2187191
- LTB4R: involved in, TAS PMID:9177352
- MAP4K2: involved in, TAS PMID:7515885
- MBP: involved in, TAS PMID:7504278
- FTH1: involved in, ISS
- IGHV2-5: involved in, NAS PMID:5264153; NAS PMID:6780622
- ATP6V0A2 (ATPase H+ transporting V0 subunit a2): involved in, TAS PMID:2247090
- CR2 (complement C3d receptor 2): involved in, NAS PMID:2827171
- JCHAIN: involved in, NAS PMID:2984306
- GPR183: involved in, TAS PMID:8383238
- IGHV2-70: involved in, NAS PMID:4742735; NAS PMID:5449120; NAS PMID:6089186
- CTSW: involved in, TAS PMID:9823953
- IL23R: involved in, NAS PMID:19088061
- CEBPG: involved in, ISS; IEA
- IGLV6-57 (immunoglobulin lambda variable 6-57): involved in, NAS PMID:118171; NAS PMID:3923440; NAS PMID:4089539; NAS PMID:6797401; 1 more
- IGLC1: involved in, NAS PMID:4909564
- CYSLTR2: involved in, NAS PMID:10913337
- C1QBP: involved in, TAS PMID:8195709
- IL12RB2 (interleukin 12 receptor subunit beta 2): involved in, NAS PMID:19088061
- CD7: involved in, TAS PMID:11485208
- IL17A: involved in, TAS PMID:7499828
- CX3CR1: involved in, ISS; IBA; IEA
- SMAD3 (SMAD family member 3): involved in, IMP PMID:16886151
- CRIP1: involved in, IEP PMID:20415737
- CIITA: involved in, TAS PMID:8402893
- IGKV1D-39: involved in, NAS PMID:6091049; IBA
- FCGR2C: involved in, NAS PMID:2531080
- IGKV4-1 (immunoglobulin kappa variable 4-1): involved in, NAS PMID:2997712; NAS PMID:2997713; NAS PMID:50995; IBA
- CD1E: involved in, NAS PMID:2467814; IBA
- CD164 (CD164 molecule): involved in, TAS PMID:9763543
- IGHE: involved in, NAS PMID:6300763; IEA
- HAMP: involved in, TAS PMID:11113131
- IGKV3-20: involved in, NAS PMID:2997711; NAS PMID:3086710; NAS PMID:3127527; NAS PMID:5027703; 3 more
- FCGR1A: involved in, TAS PMID:10879688
- TCF12: involved in, TAS PMID:1312219
- CCL25 (C-C motif chemokine ligand 25): involved in, TAS PMID:10640743; IEA
- IGKV1-5 (immunoglobulin kappa variable 1-5): involved in, NAS PMID:112021; NAS PMID:4216454; NAS PMID:5489770; NAS PMID:6779204; 1 more
- BMPR1A: involved in, IMP PMID:16886151
- IL12B: involved in, NAS PMID:19088061
- THBS1: involved in, IEP PMID:18674744
- CCL21: involved in, TAS PMID:10861057; IEA
- C1R: involved in, TAS PMID:737019
- MR1: involved in, TAS PMID:7624800; IBA
- NOTCH1: involved in, NAS PMID:1831692
- ADAMDEC1: involved in, NAS PMID:12037602
- CCL19: involved in, TAS PMID:10861057; IEA
- CHIT1: involved in, NAS PMID:9748235
- IGHV3-48: involved in, NAS PMID:6410398
- C3: involved in, TAS PMID:4097977
- SP2: involved in, TAS PMID:1341900
- IFNG (interferon gamma): involved in, IDA PMID:20209097; IEA
- CNIH1: involved in, TAS PMID:10209299
- RAG1: involved in, TAS PMID:9630231; IEA
- IGHV4-34: involved in, NAS PMID:3922855
- IGHV3-53: involved in, NAS PMID:416441
- IGLV2-23: involved in, NAS PMID:5043326; IBA
- CCL20: involved in, TAS PMID:10521347; IEA
- CCL4: involved in, TAS PMID:10929056; IEA
- CXCL13: involved in, IC PMID:11554781; IEA
- CD79B: involved in, TAS PMID:8486355
- CHUK: involved in, TAS PMID:9346484
- CTSC: involved in, TAS PMID:9092576
- IGLV3-1 (immunoglobulin lambda variable 3-1): involved in, NAS PMID:3103603; NAS PMID:4435717; NAS PMID:4883841; IBA
- CYP11B1 (cytochrome P450 family 11 subfamily B member 1): involved in, TAS PMID:12452430
- IGKC: involved in, NAS PMID:5489770
- CXCL12: involved in, TAS PMID:10802710; IEA
- KIR3DL1: involved in, NAS PMID:7716543; NAS PMID:8662091
- ITGAD: involved in, NAS PMID:9841932
- PIK3R2: involved in, NAS PMID:27616589
- DEFA1: involved in, TAS PMID:10914484
- TENM1: involved in, TAS PMID:10556288
- ADGRE5: involved in, TAS PMID:7636245
- IGLV3-27: involved in, NAS PMID:5549568; IBA
- GPR65: involved in, TAS PMID:9655242
- IGKV2D-28: involved in, NAS PMID:4596149; NAS PMID:6325927; NAS PMID:821524; IBA
- C8B: involved in, TAS PMID:8098723; IEA
- IL2RA: involved in, TAS PMID:9096364; IEA
- IGKV3-15: involved in, NAS PMID:3083417; NAS PMID:60899; IBA
- APLN (apelin): involved in, TAS PMID:10525157
- IL4 (interleukin 4): involved in, TAS PMID:3016727; IEA
- TCF7: involved in, TAS PMID:1569101
- CD96: involved in, TAS PMID:1313846
- LST1: involved in, NAS PMID:10944527; NAS PMID:7590964; IEA
- IGKV2-30: involved in, NAS PMID:2997711; IBA
- IGHV3-30: involved in, NAS PMID:107164; NAS PMID:4208843; NAS PMID:6774332; NAS PMID:826475
- CD4: involved in, NAS PMID:8512039; IEA
- PNP: involved in, IMP PMID:16930574
- IL19: involved in, NAS PMID:11196675; IBA
- CCL18: involved in, TAS PMID:9192897; IEA
- HLA-DRB1: involved in, TAS PMID:10609818; IDA PMID:20543955; IDA PMID:21569485; IMP PMID:22321387; 2 more
- TNFSF11: involved in, NAS PMID:9312132; IEA
- SAMHD1: involved in, NAS PMID:11064105
- HRH2: involved in, TAS PMID:9725260
- IL4R (interleukin 4 receptor): involved in, TAS PMID:2307934
- IGLV2-14: involved in, NAS PMID:3922791; NAS PMID:500108; NAS PMID:5087637; IBA
- IL1R1: involved in, TAS PMID:9120302
- CX3CL1: involved in, TAS PMID:12714508; IEA
- CEACAM8: involved in, TAS PMID:2208113
- PTAFR: involved in, TAS PMID:8892648
- ICOS: involved in, NAS PMID:9930702
- FCGR3A: involved in, TAS PMID:2138330
- CCL27: involved in, TAS PMID:10588729; IEA
- VTN: involved in, TAS PMID:2418831; IEA
- IL2RG: involved in, TAS PMID:8266078
- CCR9: involved in, TAS PMID:10229797; IEA; IBA
- CMKLR1: involved in, TAS PMID:9425281
- IGKV1-16: involved in, NAS PMID:3083240; IBA
- GEM: involved in, TAS PMID:7912851
- IGKV1D-16: involved in, NAS PMID:6779204; IBA
- IL1RN: involved in, NAS PMID:7629520; IEA; IBA
- LGALS9: involved in, IDA (part of positive regulation of transforming growth factor beta production) PMID:20209097
- IGKV1-33 (immunoglobulin kappa variable 1-33): involved in, NAS PMID:5028201; NAS PMID:818073; IBA
- MS4A2: involved in, IMP PMID:7920628
- SLPI: involved in, ISS; IEA
- IGLV1-44: involved in, NAS PMID:2410269; NAS PMID:809332; IBA
- TGFBR3: involved in, IMP PMID:16886151
- IL23A: involved in, NAS PMID:19088061; IEA
- SERPINB9: involved in, IDA PMID:16306080

Genes annotated directly: involved in, IBA (128):
A0A0G2JRQ6, ACKR2, ACKR3, ANKRD22, ASGR1, ASGR2, AZGP1, CCR3, CCRL2, CD1B, CD1C, CD1D, CD2, CD207, CD209, CD244, CD48, CD58, CD80, CD84, CEACAM21, CLEC10A, CLEC17A, CLEC4F, CLEC4G,
CLEC4M, CXCR1, CXCR2, CXCR3, CXCR4, CXCR6, FCER2, FCGRT, FCRL1, FCRL2, FCRL3, FCRL4, FCRL5, FCRL6, FCRLA, HLA-F, HLA-G, IFI44, IFI44L, IGKV1-12, IGKV1-13, IGKV1-27, IGKV1-37, IGKV1-6, IGKV1-8,
IGKV1-9, IGKV1D-13, IGKV1D-17, IGKV1D-37, IGKV1D-42, IGKV1D-43, IGKV1D-8, IGKV1OR2-108, IGKV2-24, IGKV2-28, IGKV2-29, IGKV2-40, IGKV2D-24, IGKV2D-26, IGKV2D-29, IGKV2D-30, IGKV3-7, IGKV3D-11, IGKV3D-15, IGKV3D-20, IGKV3D-7, IGKV3OR2-268, IGKV6-21, IGKV6D-21, IGKV6D-41,
IGLV1-36, IGLV1-50, IGLV10-54, IGLV11-55, IGLV2-18, IGLV2-33, IGLV3-10, IGLV3-12, IGLV3-16, IGLV3-22, IGLV3-32, IGLV3-9, IGLV4-3, IGLV4-60, IGLV4-69, IGLV5-37, IGLV5-39, IGLV5-45, IGLV5-48, IGLV5-52, IGLV7-46, IGLV8-61, IGLV9-49, IL20, IL24,
IL26, IL40, LY9, MAP3K7, MARCHF8, MICA, MICB, MILR1, PECAM1, PGLYRP1, PGLYRP2, PGLYRP3, PGLYRP4, SLAMF1, SLAMF6, SLAMF7, SLAMF8, SLAMF9, TRAV14DV4, TRAV19, TRAV2, TRAV38-1, TRAV38-2DV8, TRDV1, TRDV3,
VPREB1, VPREB3, XCR1

Genes annotated directly: involved in, IEA (100):
TNFSF8 TLR7 CCL11 IL5 TLR8 XCL1 PF4 STAT3 ENDOU ICAM1 PRG3 USP25 SP100 IL7 CXCL11 LYST TYROBP HLA-DMA C6 HLA-DRB3 TLR2 CXCL1 HMGB1 CD28 IL6
LTBR TNFSF14 CCL3 PRG2 B2M LIF CD70 PPBP IFNB1 CXCL2 IGHM IL13 CCL14 HLA-DPB1 CCL3L1 HLA-DMB TNFSF15 BLOC1S6 CCL2 CXCL3 CCL7 PTX3 CCL28 PF4V1 PRG4
OSM CSF2 CCL8 CXCL14 ENPP1 CD40LG CCL4L1 CCL15 TRAF3IP2 TNFSF10 CCL5 TLR1 TLR9 LY86 CXCL10 TNFSF4 ENPP2 FASLG TNFSF9 CCL16 HLA-DRB4 CXCL9 XCL2 C9 LTB
IRAK1BP1 STXBP3 IL3 FBN1 TLR5 CCL13 IL21 TNFSF18 C7 CXCL5 HLA-DRB5 IL9 CCL1 CCL26 HLA-DOB CD74 CLEC4E CXCL8 STAT4 HLA-DOA FAS CCL17 HMGB1P1 CXCL6 CSF3

Genes annotated directly: involved in, IEA; IBA (17):
- CCR10 (C-C motif chemokine receptor 10)
- CCR7 (C-C motif chemokine receptor 7)
- CXCR5 (C-X-C motif chemokine receptor 5)
- EDA (ectodysplasin A)
- HLA-E (major histocompatibility complex, class I, E)
- IL10 (interleukin 10)
- IL18 (interleukin 18)
- IL1A (interleukin 1 alpha)
- IL1B (interleukin 1 beta)
- IL36G (interleukin 36 gamma)
- IL36RN (interleukin 36 receptor antagonist)
- IL38 (interleukin 38)
- LTA (lymphotoxin alpha)
- TNF (tumor necrosis factor)
- TNFSF12 (TNF superfamily member 12)
- TNFSF13 (TNF superfamily member 13)
- TNFSF13B (TNF superfamily member 13b)

Complexes and other annotated entities (11):
- Interleukin-12 complex: involved in, NAS PMID:19088061
- Interleukin-12-receptor ligand complex: involved in, NAS PMID:19088061
- Interleukin-23 complex: involved in, NAS PMID:19088061
- Interleukin-23 receptor-ligand complex: involved in, NAS PMID:19088061
- Phosphatidylinositol 3-kinase complex class IA, p110delta/p50alpha: involved in, NAS PMID:27616589
- Phosphatidylinositol 3-kinase complex class IA, p110delta/p55alpha: involved in, NAS PMID:27616589
- Phosphatidylinositol 3-kinase complex class IA, p110delta/p55gamma: involved in, NAS PMID:27616589
- Phosphatidylinositol 3-kinase complex class IA, p110delta/p85alpha: involved in, NAS PMID:27616589
- Phosphatidylinositol 3-kinase complex class IA, p110delta/p85beta: involved in, NAS PMID:27616589
- Phosphatidylinositol 3-kinase complex class IB, p110gamma/p101: involved in, NAS PMID:31480354
- Phosphatidylinositol 3-kinase complex class IB, p110gamma/p87: involved in, NAS PMID:31480354
